G-protein beta/gamma-subunit complex binding (GO:0031683)
Homo sapiens, miEAA, GO Annotations indirect mature

microRNAs (302):
hsa-miR-329-5p, hsa-miR-30c-5p, hsa-miR-376b-3p, hsa-miR-92a-3p, hsa-miR-642a-5p, hsa-miR-6799-5p, hsa-miR-218-5p, hsa-miR-3665, hsa-miR-3691-3p, hsa-miR-15a-5p, hsa-let-7a-2-3p, hsa-miR-875-3p, hsa-miR-665, hsa-miR-29b-1-5p, hsa-miR-5587-5p, hsa-miR-199b-3p, hsa-miR-8064, hsa-miR-6808-5p, hsa-miR-2276-5p, hsa-miR-93-5p, hsa-miR-99a-5p, hsa-miR-1288-5p, hsa-miR-570-3p, hsa-miR-7152-3p, hsa-miR-4662a-5p,
hsa-miR-30c-2-3p, hsa-miR-500a-5p, hsa-miR-107, hsa-miR-409-3p, hsa-miR-4270, hsa-miR-6755-5p, hsa-miR-3960, hsa-miR-25-3p, hsa-miR-320a-3p, hsa-miR-3941, hsa-miR-181a-5p, hsa-miR-3198, hsa-miR-6090, hsa-miR-4649-3p, hsa-miR-23b-3p, hsa-miR-3065-3p, hsa-miR-211-3p, hsa-miR-4753-5p, hsa-miR-583, hsa-miR-130a-5p, hsa-miR-3689b-3p, hsa-miR-100-5p, hsa-miR-7157-5p, hsa-miR-6892-3p, hsa-miR-362-3p,
hsa-miR-106b-5p, hsa-miR-32-5p, hsa-miR-6883-5p, hsa-miR-335-3p, hsa-miR-6785-5p, hsa-miR-548av-3p, hsa-miR-3613-3p, hsa-miR-6885-3p, hsa-miR-6788-5p, hsa-miR-8082, hsa-miR-4692, hsa-miR-548g-3p, hsa-miR-3929, hsa-miR-6771-5p, hsa-miR-489-3p, hsa-miR-4495, hsa-miR-18b-5p, hsa-miR-3622b-5p, hsa-miR-5706, hsa-miR-4534, hsa-miR-935, hsa-miR-1827, hsa-miR-103a-3p, hsa-miR-4784, hsa-miR-425-3p,
hsa-miR-138-5p, hsa-miR-320c, hsa-miR-30a-3p, hsa-miR-92b-5p, hsa-miR-3714, hsa-miR-615-3p, hsa-miR-4518, hsa-miR-424-5p, hsa-miR-1305, hsa-miR-653-5p, hsa-miR-6801-5p, hsa-miR-3922-5p, hsa-miR-7-5p, hsa-miR-141-5p, hsa-miR-188-3p, hsa-miR-888-3p, hsa-miR-3924, hsa-miR-4274, hsa-miR-548b-3p, hsa-miR-379-3p, hsa-miR-142-3p, hsa-miR-676-5p, hsa-miR-9-3p, hsa-miR-6513-5p, hsa-miR-4309,
hsa-miR-4328, hsa-miR-3134, hsa-miR-6777-5p, hsa-miR-30d-3p, hsa-miR-5579-3p, hsa-miR-6875-5p, hsa-miR-3130-3p, hsa-miR-493-5p, hsa-miR-9500, hsa-miR-186-5p, hsa-miR-377-5p, hsa-miR-195-5p, hsa-miR-759, hsa-miR-590-3p, hsa-miR-3664-3p, hsa-miR-4433a-3p, hsa-miR-4782-5p, hsa-miR-519d-3p, hsa-miR-155-5p, hsa-miR-17-5p, hsa-miR-200a-3p, hsa-miR-513b-5p, hsa-miR-922, hsa-miR-129-5p, hsa-miR-3129-5p,
hsa-miR-4697-5p, hsa-miR-367-3p, hsa-miR-4735-3p, hsa-miR-6798-5p, hsa-miR-6889-5p, hsa-miR-20a-5p, hsa-miR-6516-5p, hsa-miR-761, hsa-miR-4719, hsa-miR-4310, hsa-miR-6893-5p, hsa-miR-411-3p, hsa-miR-320d, hsa-miR-4478, hsa-miR-2467-3p, hsa-miR-4761-5p, hsa-miR-128-3p, hsa-let-7g-3p, hsa-miR-4716-5p, hsa-miR-3126-5p, hsa-miR-320b, hsa-miR-30b-3p, hsa-miR-3619-5p, hsa-miR-6735-3p, hsa-miR-197-3p,
hsa-miR-8485, hsa-miR-16-5p, hsa-miR-203a-3p, hsa-miR-497-5p, hsa-miR-4530, hsa-miR-4424, hsa-miR-663a, hsa-miR-141-3p, hsa-miR-6754-5p, hsa-miR-6847-3p, hsa-miR-6786-3p, hsa-miR-331-3p, hsa-miR-5571-5p, hsa-miR-4488, hsa-miR-503-5p, hsa-miR-224-5p, hsa-miR-125a-3p, hsa-miR-4653-3p, hsa-miR-1237-5p, hsa-miR-455-3p, hsa-miR-4793-3p, hsa-miR-6816-5p, hsa-miR-532-3p, hsa-miR-6787-5p, hsa-miR-3937,
hsa-miR-432-5p, hsa-miR-5196-3p, hsa-miR-4672, hsa-miR-1910-3p, hsa-miR-380-3p, hsa-miR-6128, hsa-miR-30d-5p, hsa-miR-30c-1-3p, hsa-miR-1266-5p, hsa-miR-15b-5p, hsa-miR-4749-5p, hsa-miR-31-5p, hsa-miR-409-5p, hsa-miR-33a-3p, hsa-miR-3689c, hsa-miR-3150b-3p, hsa-miR-138-1-3p, hsa-miR-26b-5p, hsa-miR-30b-5p, hsa-miR-1343-5p, hsa-miR-3180-3p, hsa-miR-20b-5p, hsa-miR-376a-3p, hsa-miR-6715b-3p, hsa-miR-466,
hsa-miR-4524b-5p, hsa-miR-3913-5p, hsa-miR-940, hsa-miR-3614-3p, hsa-miR-431-5p, hsa-miR-432-3p, hsa-miR-603, hsa-miR-329-3p, hsa-miR-30e-3p, hsa-miR-3658, hsa-miR-4706, hsa-miR-148b-3p, hsa-miR-3978, hsa-miR-6804-5p, hsa-miR-8072, hsa-miR-6511a-5p, hsa-miR-6838-5p, hsa-let-7c-3p, hsa-miR-3122, hsa-miR-205-5p, hsa-miR-222-3p, hsa-miR-1908-5p, hsa-miR-646, hsa-miR-625-5p, hsa-miR-3145-3p,
hsa-miR-4775, hsa-miR-98-5p, hsa-miR-6838-3p, hsa-miR-323b-5p, hsa-miR-7106-5p, hsa-miR-4469, hsa-miR-124-3p, hsa-miR-3180, hsa-miR-4728-5p, hsa-miR-3942-3p, hsa-miR-8087, hsa-miR-4524a-5p, hsa-miR-4668-3p, hsa-miR-3196, hsa-miR-494-5p, hsa-miR-1-3p, hsa-miR-4540, hsa-miR-4511, hsa-miR-92b-3p, hsa-miR-887-5p, hsa-miR-219b-5p, hsa-miR-410-5p, hsa-miR-23a-3p, hsa-miR-516b-5p, hsa-miR-4519,
hsa-miR-324-3p, hsa-miR-136-5p, hsa-miR-877-3p, hsa-miR-4280, hsa-miR-548an, hsa-miR-4793-5p, hsa-miR-335-5p, hsa-miR-450a-1-3p, hsa-miR-4642, hsa-miR-214-3p, hsa-miR-153-5p, hsa-miR-6767-3p, hsa-miR-212-5p, hsa-miR-30a-5p, hsa-miR-9-5p, hsa-miR-6772-5p, hsa-miR-18a-5p, hsa-miR-1273h-5p, hsa-miR-767-5p, hsa-miR-149-5p, hsa-miR-10a-5p, hsa-miR-199a-3p, hsa-miR-6073, hsa-miR-485-5p, hsa-miR-6749-3p,
hsa-miR-4514, hsa-miR-21-5p, hsa-miR-4768-3p, hsa-miR-6884-5p, hsa-miR-3689a-3p, hsa-miR-548c-3p, hsa-miR-939-5p, hsa-miR-7160-5p, hsa-miR-6780a-5p, hsa-let-7b-5p, hsa-miR-1206, hsa-miR-23c, hsa-miR-30e-5p, hsa-miR-1252-3p, hsa-miR-149-3p, hsa-miR-5589-3p, hsa-miR-4441, hsa-miR-1299, hsa-miR-6878-3p, hsa-miR-6853-3p, hsa-miR-6779-5p, hsa-miR-6873-5p, hsa-miR-6792-5p, hsa-miR-103b, hsa-miR-363-3p,
hsa-miR-18a-3p, hsa-miR-501-5p
